positive regulation of mitotic cell cycle spindle assembly checkpoint
Homo sapiens, Gene Ontology annotations

Any process that increases the rate, frequency, or extent of the mitotic cell cycle spindle assembly checkpoint, a cell cycle checkpoint that delays the metaphase/anaphase transition of a mitotic nuclear division until the spindle is correctly assembled and chromosomes are attached to the spindle.

Identifier: GO:0090267
Parent terms: is a positive regulation of cell cycle process; is a positive regulation of spindle checkpoint; is a regulation of mitotic cell cycle spindle assembly checkpoint
Regulates: positively regulates mitotic spindle assembly checkpoint signaling
Aspect: biological process
Evidence codes: IDA direct assay; IMP mutant phenotype; NAS non-traceable author statement

Genes annotated directly (21):
- AURKB (aurora kinase B): involved in, NAS PMID:17956729
- AURKC (aurora kinase C): involved in, NAS PMID:31320618
- BIRC5 (baculoviral IAP repeat containing 5): involved in, NAS PMID:17956729; NAS PMID:31320618
- CDCA8 (cell division cycle associated 8): involved in, NAS PMID:17956729; NAS PMID:31320618
- DYNC1H1 (dynein cytoplasmic 1 heavy chain 1): involved in, NAS PMID:19229290
- DYNC1I1 (dynein cytoplasmic 1 intermediate chain 1): involved in, NAS PMID:19229290
- DYNC1I2 (dynein cytoplasmic 1 intermediate chain 2): involved in, NAS PMID:19229290
- DYNC1LI1 (dynein cytoplasmic 1 light intermediate chain 1): involved in, IMP PMID:19229290; NAS PMID:19229290
- DYNLL1 (dynein light chain LC8-type 1): involved in, NAS PMID:19229290
- DYNLL2 (dynein light chain LC8-type 2): involved in, NAS PMID:19229290
- DYNLRB1 (dynein light chain roadblock-type 1): involved in, NAS PMID:19229290
- DYNLRB2 (dynein light chain roadblock-type 2): involved in, NAS PMID:19229290
- DYNLT1 (dynein light chain Tctex-type 1): involved in, NAS PMID:19229290
- DYNLT3 (dynein light chain Tctex-type 3): involved in, NAS PMID:19229290
- GEN1 (GEN1 structure-specific endonuclease): involved in, IMP PMID:23108668
- INCENP (inner centromere protein): involved in, NAS PMID:17956729; NAS PMID:31320618
- MAD1L1 (mitotic arrest deficient 1 like 1): involved in, IDA PMID:22898774; IMP PMID:36322655
- MAD2L1 (mitotic arrest deficient 2 like 1): involved in, IDA PMID:22898774; IDA PMID:8824189
- NDC80 (NDC80 kinetochore complex component): involved in, IMP PMID:25743205
- TPR (translocated promoter region, nuclear basket protein): involved in, IMP PMID:18981471; IMP PMID:19273613
- XRCC3 (X-ray repair cross complementing 3): involved in, IMP PMID:23108668

Complexes and other annotated entities (12):
- Chromosomal passenger complex, AURKB variant: involved in, NAS PMID:17956729
- Chromosomal passenger complex, AURKC variant: involved in, NAS PMID:31320618
- Dynein-1 complex, variant 10: involved in, NAS PMID:19229290
- Dynein-1 complex, variant 12: involved in, NAS PMID:19229290
- Dynein-1 complex, variant 14: involved in, NAS PMID:19229290
- Dynein-1 complex, variant 16: involved in, NAS PMID:19229290
- Dynein-1 complex, variant 2: involved in, NAS PMID:19229290
- Dynein-1 complex, variant 4: involved in, NAS PMID:19229290
- Dynein-1 complex, variant 6: involved in, NAS PMID:19229290
- Dynein-1 complex, variant 8: involved in, NAS PMID:19229290
- Mitotic spindle assembly checkpoint complex MAD2: involved in, IDA PMID:8824189
- Mitotic spindle assembly checkpoint MAD1-MAD2 complex: involved in, IDA PMID:22898774
